ZBTB5 (zinc finger and BTB domain containing 5)
Homo sapiens, DoRothEA, low-confidence levels D and E

Confidence scale: A (highest, curated) to E (lowest, predicted from motifs or co-expression)

Confidence E, negative mode of regulation (1):
CDKN1A

Confidence E, positive mode of regulation (295):
ABITRAM, ACVR1B, AFDN, AGO3, AJUBA, ANKHD1, ANKRD13A, ANKRD49, ANKZF1, ANO9, AP1G1, ARAP2, ARHGAP32, ARID3B, ARK2N, ARL5B, ASXL1, ATP11B, BAHD1, BAZ2A, BBS1, BIN3, BRWD3, BSDC1, C15orf62,
CAMSAP1, CCDC120, CCDC85C, CCNL1, CCNT2, CDK2, CELF1, CELSR2, CEP95, CHD2, CLDND1, CLK3, CLN8, CNNM4, CNOT9, COG3, CPSF6, CSNK1G1, DCAF4, DCP1A, DDI2, DDX47, DGKA, DIDO1, DIP2B,
DUOX1, DUOX2, EBLN2, EDC4, EIF2B5, ELK4, ELL3, EML4, EPHA1, EPM2AIP1, EPS8L2, ESYT3, EXPH5, FAM110C, FAM53C, FARP2, FCHSD1, FRMD4B, FYRD1, GAN, GAPVD1, GET4, GGA2, GGA3, GID8,
GOLGA2, GPBP1L1, GRAMD1C, GRHL1, GRIPAP1, GTF3C1, GTF3C2, HIC2, HNRNPDL, HNRNPH1, HPS4, HSF2, HTT, HYPK, IFFO2, IFNLR1, IGF1R, IGSF3, IKZF2, IKZF5, INO80D, IRGQ, IST1, JARID2, JMJD7-PLA2G4B,
KAZN, KDM1A, KDM2A, KDM2B, KDM5A, KDM5B, KDM5C, KHDC4, KHNYN, KIAA1958, KIFC2, KMT2B, LANCL3, LARP4B, LDB1, LIN7C, LMTK2, LRCH4, LUC7L3, MAB21L3, MAFG, MAP3K1, MAP3K9, MAPK8IP3, MAPKBP1,
MAU2, MAX, MBD1, MBOAT2, MED28, MINK1, MPRIP, MPZL3, MRPS6, MSI2, MSL2, MTA2, MTMR1, MTMR3, MYO19, N4BP1, NAA25, NAA40, NBPF14, NBPF9, NFATC2IP, NFX1, NIPAL2, NONO, NPEPPS,
NR6A1, NSD2, NUFIP2, OFD1, OGT, OSBPL2, OTUD3, OTUD4, OTULIN, PANK3, PARD6B, PARVB, PATJ, PAXBP1, PCF11, PGAP1, PHF8, PIP4P1, PISD, PLAGL2, PLXNB2, PNN, POGK, POLR3E, POM121,
POM121C, PPP1R13L, PPP1R15B, PPP4R3A, PRDM15, PRDM2, PRKX, PRP4K, PRR14L, PRRC2C, PTAR1, PTCD3, PURB, RALGPS2, RANBP6, RASA2, RBM15, RBM33, RCOR1, RELCH, RGS12, RHOA, RIOK3, RLIM, RNASEK,
RNF114, RNF44, RNMT, RPAIN, RRP8, RSRC2, RTF2, SAFB, SAFB2, SART3, SCAF4, SELENOI, SEMA4D, SEMA4G, SETD5, SETD6, SETX, SFT2D2, SGPL1, SH3YL1, SIX4, SKIL, SLC11A2, SLC30A7, SMPD4,
SMURF1, SRRM1, SRSF10, STRN, STX6, SUDS3, SUGP2, SUPT5H, SYTL1, TAB3, TAF1D, TBC1D10A, TBC1D22B, TCHP, TDG, TEC, TENT4A, TET2, TET3, TGIF2, TIFA, TINCR, TLE3, TMEM161B, TMEM41B,
TOPORS, TOR1AIP2, TP53INP1, TRAF6, TRAFD1, TRIM59, TTLL4, TUT7, U2AF1, UBA6, UBE2V1, UBE2Z, UGCG, USP42, USP46, USP49, VANGL2, WDR26, WDR59, WHAMM, XKRX, YOD1, YTHDC1, ZBTB33, ZBTB34,
ZBTB43, ZC3H11A, ZDHHC13, ZFYVE27, ZKSCAN1, ZNF12, ZNF121, ZNF207, ZNF217, ZNF24, ZNF263, ZNF264, ZNF274, ZNF326, ZNF431, ZNF483, ZNF655, ZNF791, ZNF8, ZNF823
